POMP
Homo sapiens, Enrichr library huMAP

Set type: proteins that physically interact with the named protein or belong to its complex
Resource: http://proteincomplexes.org/

Genes (14):
- PSMB9 (proteasome 20S subunit beta 9)
- PSMB4 (proteasome 20S subunit beta 4)
- PSMA1 (proteasome 20S subunit alpha 1)
- PSMB1 (proteasome 20S subunit beta 1)
- PSME4 (proteasome activator subunit 4)
- PSMA7 (proteasome 20S subunit alpha 7)
- PSMF1 (proteasome inhibitor subunit 1)
- PSMA3 (proteasome 20S subunit alpha 3)
- PSMA5 (proteasome 20S subunit alpha 5)
- PSMB5 (proteasome 20S subunit beta 5)
- PSMA6 (proteasome 20S subunit alpha 6)
- PSMB2 (proteasome 20S subunit beta 2)
- PSMG2 (proteasome assembly chaperone 2)
- PSMB7 (proteasome 20S subunit beta 7)
